# Leukodystrophy

Organism: Homo sapiens
Source: Harmonizome dataset DisGeNET Gene-Disease Associations
Set type: disease
Association: gene-disease associations curated from genetic association studies
Measurement: genetic association by data aggregation from genome-wide association and other genetic association studies

A cerebral degeneration characterized by dysfunction of the white matter of the brain. (Human Disease Ontology, DOID_10579)

Genes (214):
AARS2 ABAT ABCB6 ABCD1 ACER3 ACOT12 ACOX1 ACTB ADA ADAR AIFM1 AIMP1 AIMP2 ALMS1 APOE AQP4 ARHGEF2 ARSA ARSB ASPA ATN1 ATP5F1E ATRN BOLA3 CD24
CDSN CLCN2 COA8 COASY COL4A1 COX10 COX15 COX8A COXFA4 CPS1 CSF1 CSF1R CSF2 CSH1 CSH2 CTC1 DAG1 DARS1 DARS2 DCPS DEFB4A DEFB4B DEGS1 DLL3 ECHS1
EDNRB EIF2AK4 EIF2B1 EIF2B2 EIF2B4 EIF2B5 EIF2S2 ELK4 EPRS1 ERCC6 ERCC8 FA2H FBXL4 FGF21 FOXRED1 FUT1 GALC GBE1 GDF15 GFAP GJA1 GJB1 GJC2 GLB1 GLRX5
GPM6B HEPACAM HIKESHI HOXB4 HSD17B4 HSPA14 HSPA9 HSPD1 HYCC1 IBA57 IDS IFIH1 ISCA1 ISCA2 ITGA2B KARS1 KIF5A LGALS14 LIPT1 LMNB1 LMNB2 LRP1 MAG MBP MLC1
MOG MPV17 MT-ND1 MT-ND2 MT-ND3 MTFMT NADK2 NDUFA1 NDUFA10 NDUFA11 NDUFA12 NDUFA13 NDUFA2 NDUFA6 NDUFA9 NDUFAF1 NDUFAF2 NDUFAF3 NDUFAF4 NDUFAF5 NDUFAF6 NDUFB10 NDUFB11 NDUFB3 NDUFB8
NDUFB9 NDUFS1 NDUFS2 NDUFS3 NDUFS4 NDUFS6 NDUFS7 NDUFS8 NDUFV1 NDUFV2 NFU1 NKX6-2 NOTCH3 NPC1 NUBPL OLIG1 OLIG2 PC PDHA1 PDXP PET100 PEX1 PEX16 PI4KA PLA2G1B
PLA2G6 PLB1 PLEKHG2 PLP1 PNPT1 POLR1A POLR1C POLR3A POLR3B POTEF PRDX5 PSAP PSMA7 PTHLH PTPRH PYCR2 RARS1 RMND1 RNASEH2A RNASEH2B RNASEH2C RNASET2 RNF216 SAMHD1 SARDH
SCLT1 SCO2 SDHA SDHB SDS SIGMAR1 SLC16A2 SLC17A5 SLC19A3 SLC27A6 SLC2A4RG SLC6A3 SLC6A4 SLURP1 SMPD1 SNAP29 SORD SOX10 SOX17 SP110 SPG11 SUMF1 SURF1 TACO1 TIMMDC1
TMEM106B TMEM126B TMEM63A TREX1 TSEN54 TUBB4A TUFM TYMP TYR UFM1 VPS11 VTN WT1 YWHAZ

Link: https://www.disgenet.org/browser/0/1/0/C1837355
